MSaapp
Caenorhabditis elegans, WormBase anatomy annotations

embryonic cell

Identifier: WBbt:0006425
Parent terms: is a embryonic cell

Genes expressed here (5):
- egl-18 (Putative transcription factor egl-18): WBPaper00004833
- elt-6 (Transcription factor elt-6): WBPaper00004833
- hlh-2 (Helix-loop-helix protein hlh-2): WBPaper00002826
- med-1 (GATA-type domain-containing protein): WBPaper00004636
- pha-4 (Defective pharyngeal development protein 4): WBPaper00040986; WBPaper00003134

Genes expressed here: WBPaper00040986 (31):
- glp-1 (glp-1/Notch intracellular domain)
- gadr-1 (pseudo)
- unc-130 (Forkhead box protein unc-130)
- ceh-21 (Homeobox protein ceh-21)
- hmg-1.2 (High mobility group protein 1.2)
- T22C8.3 (C2H2-type domain-containing protein)
- nfyb-1 (Nuclear transcription factor Y subunit nfyb-1)
- ref-2 (Zinc finger transcription factor ref-2)
- egl-27 (Egg-laying defective protein 27;GATA-type domain-containing protein)
- lsy-27 (Zinc finger protein lsy-27)
- moe-3 (CCCH-type zinc finger protein moe-3)
- saeg-2 (Suppressor of activated egl-4 protein 2)
- mml-1 (BHLH domain-containing protein;Protein WBSCR14 homolog)
- eor-1 (C2H2-type domain-containing protein;Zinc finger protein)
- sup-37 (C2H2-type domain-containing protein)
- tbx-35 (T-box transcription factor tbx-35)
- swsn-7 (ARID domain-containing protein;SWI/SNF chromatin remodeling complex subunit swsn-7)
- myrf-2 (Myelin regulatory factor homolog 2, N-terminal)
- C25D7.10 (TPT domain-containing protein)
- nhr-2 (Nuclear hormone receptor family member nhr-2)
- pes-1 (Forkhead box protein pes-1)
- sdz-38 (C2H2-type domain-containing protein)
- sma-9 (Transcription factor sma-9)
- dsl-1 (Delta-like protein dsl-1)
- nhr-49 (NR LBD domain-containing protein;Nuclear hormone receptor family member nhr-49)
- isw-1 (Chromatin-remodeling complex ATPase chain isw-1)
- ceh-36 (Homeobox protein ceh-36)
- pbrm-1 (Bromo domain-containing protein;HMG box domain-containing protein)
- F16B12.6 (DUF7747 domain-containing protein)
- lin-13 (Zinc finger protein lin-13)
- die-1 (C2H2-type domain-containing protein)
